# nuclear retinoid X receptor binding

Organism: Gallus gallus
Source: Gene Ontology annotations
Aspect: molecular function
Evidence codes: IBA biological aspect of ancestor; IEA electronic annotation

Binding to a nuclear retinoid X receptor.

Genes annotated directly (4):
- ARID5A (AT rich interactive domain 5A (MRF1-like)): enables, IEA
- A0A8V0ZYL9: enables, IEA
- VDR (vitamin D (1,25- dihydroxyvitamin D3) receptor): enables, IEA
- NRIP1 (nuclear receptor interacting protein 1): enables, IBA; IEA

Identifier: GO:0046965
Synonyms: RXR binding
Parent terms: is a nuclear retinoic acid receptor binding
